Organism: Homo sapiens
Source: ChEA3, Enrichr query co-occurrence library
Content: the 300 genes that most often appear with the factor in gene lists submitted for enrichment analysis

Co-occurring genes (298):
LCOR NCOA3 EGR1 SRCAP FEM1C PTP4A1 CDKN1A ZNF264 VEGFA PMAIP1 SLC7A5 DDIT4 MYC CPEB4 DUSP5 PDPK1 CDK6 AFF4 YOD1 IGF1R NUFIP2 THBS1 BHLHE40 FOS JUN
DDX21 ZBTB10 RHOB AHNAK MCL1 TAOK1 SLC7A11 MXD1 IL6ST HNRNPU LPP MELTF SMG1 DUSP12 AAK1 HOOK2 KMT2C KLF6 SESN2 FOXO3 PPP1R15B NFAT5 PFKFB3 ARL5B TXNIP
SLC38A2 AGO2 BRIP1 TNRC6B CD44 BTG2 ATF3 PXDN KLF4 MKNK2 POLR1G SLFN5 SGK1 ARID5B JMY ZBTB20 CYLD BTG1 JUNB AURKB CCNT2 LDLR SOX4 RNF213 AHR
UBN2 RORA KLHL15 ELK4 MRPS12 YWHAZ LNPEP SLC22A5 KMT2D INSL6 PLEKHA1 MDM4 MDM2 DDR2 MACF1 WNK1 ARIH1 KMT2A CREBRF GDF15 PPP1R15A FOSL2 PHLDA1 MAP1B UTRN
MBNL1 TSC22D2 SLC1A5 TNFRSF10B ZNF805 PRRC2C HOOK1 TET3 ARRDC3 KLF10 FOXN2 JAG1 JMJD1C TUBB2A VCAN NFIB SLC2A3 HIF1A EP300 SOD2 TBL1XR1 BCL2 MTHFD2 ZNF267 GATAD2B
H3-3B CLIC4 SRSF1 SMAD7 FOSL1 JARID2 TRIB1 ABCA1 CHD9 EIF1 PIK3R1 BCL6 HSPA13 CD2AP ZCCHC3 CHAC1 PRKCSH PNRC1 CCND1 PLEC IRF2BP2 HUWE1 REL TRAF3 BRWD1
FTH1 BAZ2A IRS2 HSP90AA1 BMPR2 GLS2 MAFF ZFP36L2 CBX4 DST EPHA4 PRNP ZC3H12C KDM6B ACTB NFE2L1 MALAT1 ZFAND5 TNFAIP3 WSB1 RBFOX2 LRIG1 COLEC11 UBE2H MRPS7
RREB1 ERRFI1 CCND2 ZFP36L1 PTEN SFPQ PRDM1 XPOT FASN CBX5 JUND SOCS3 HSPA5 SFT2D2 ZMAT3 RAD23B MAT2A DPYSL2 G3BP1 SON BZW1 INO80D ABL2 EPRS1 ASH1L
RPRD2 UBE2D3 CCN1 EZH2 ADM PHIP PURB HHAT HNRNPA2B1 HSPA8 CELSR1 CHD2 WEE1 BIRC3 SLC38A1 KAT6B PDCD4 SPTBN1 GPCPD1 SKIL CHD7 EFNB2 DDX3X IFRD1 NEDD9
PDE12 SMIM29 SRRM2 KLF7 PDLIM5 MCM2 ZFHX3 SESN3 TRIO BIRC6 SYNE2 BCL2L11 ADNP ZFP36 OTUD4 TSC22D3 DDIT3 PDE4D CBL VPS13C SEC24A MAP3K1 ZEB1 GADD45B ZC3H11A
PHF3 FNDC3B GABARAPL1 GNPDA1 STC2 POLR2A MXI1 QKI HSPA4L ARID1A UGCG NFIC EMP1 MYO5A ANXA1 MIDEAS AKT3 ID3 ICAM1 TNPO1 SAMD4A CTDSP2 CAMSAP2 SPRED1 PHC3
SLC7A1 HSPH1 ERC1 AKAP13 FAT1 MAP1LC3B HIVEP2 BRD2 STRN ZNF587 SERPINE1 PTPN14 REST HERPUD1 MED13 NAMPT DICER1 E2F3 SPRY4 H2BC5 TRIP12 IVNS1ABP SBNO1

Transcription factor: ZNF460 (zinc finger protein 460)
